stomach (part 7 of 7)
Mus musculus, Alliance of Genome Resources curated wild-type expression

Identifier: EMAPA:17021
Parent terms: part of gut; part of foregut
Child terms with annotated genes: stomach mesenchyme (111); stomach epithelium (249); stomach mesentery (498); stomach vascular element (3); stomach glandular region (60); stomach proventricular region (76); stomach pyloric region (464); stomach fundus (463); stomach lumen (7); body of stomach (6); stomach cardiac region (8); stomach region (599); stomach wall (114); stomach muscularis externa (14); limiting ridge of stomach (1)
Aspect: anatomical structure
Further genes annotated only to more specific terms: 475

Genes expressed here, continued:
- Grhl3: (TS23, RNA in situ) PMID:21267068
- Rarg: (TS22, RNA in situ) PMID:2161730; (TS21, RNA in situ) PMID:10842077; 1 more
- Psmd12: (TS23, RNA in situ) PMID:21267068
- Zfp207: (TS28, knock-in reporter) PMID:24194600
- Cpm: (TS23, RNA in situ) PMID:21267068
- Txnip: (TS22, RNA in situ) PMID:14681479; (TS28, knock-in reporter) PMID:24194600
- Adcy5: (TS22, RNA in situ) PMID:14681479
- Cyb5d1: (TS28, knock-in reporter) PMID:24194600
- Daam1: (TS28, RT-PCR) PMID:26272686; (TS28, knock-in reporter) PMID:24194600
- Cttnbp2nl: (TS23, RNA in situ) PMID:21267068
- Mc1r: (TS21, RNA in situ) PMID:29316344
- Pla2g7: (TS23, RNA in situ) PMID:21267068
- Pip4k2a (phosphatidylinositol-5-phosphate 4-kinase, type II, alpha): (TS22, RNA in situ) PMID:14681479; (TS23, RNA in situ) PMID:21267068
- Tspan9: (TS23, RNA in situ) PMID:21267068
- Kpna2: (TS22, RNA in situ) PMID:14681479
- Lrrtm3: (TS28, knock-in reporter) PMID:24194600; (TS23, RNA in situ) PMID:21267068
- Lrig1: (TS22, RNA in situ) PMID:14681479
- Sh3d19: (TS23, RNA in situ) PMID:21267068
- Mthfsl: (TS28, knock-in reporter) PMID:24194600
- Foxf1: (TS18, RNA in situ) PMID:17962963; (TS23, RNA in situ) PMID:21267068; 3 more
- Mpp3: (TS23, RNA in situ) PMID:21267068
- Celf1: (TS22, RT-PCR) PMID:27512039; (TS28, western) PMID:11158314
- Adar: (TS28, knock-in reporter) PMID:24194600; (TS22, RNA in situ) PMID:14681479
- Hes3: (TS22, RNA in situ) PMID:14681479
- Dnajc28: (TS28, knock-in reporter) PMID:24194600
- Castor1: (TS28, knock-in reporter) PMID:24194600
- Meis2: (TS22, RNA in situ) PMID:14681479
- Pcp4: (TS23, RNA in situ) PMID:21267068; (TS22, RNA in situ) PMID:14681479; 1 more
- Pcna (proliferating cell nuclear antigen): (TS28, immunohistochemistry) PMID:22264791; (TS24, immunohistochemistry) PMID:16382150; 1 more
- A4galt: (TS28, knock-in reporter) PMID:24194600
- Mkrn3: (TS23, RNA in situ) PMID:21267068
- H4c14: (TS27, RT-PCR) PMID:21605641; (TS28, RT-PCR) PMID:21605641
- Ankrd54: (TS28, northern) PMID:19064729
- Tmem129: (TS28, knock-in reporter) PMID:24194600
- Rnf183: (TS28, knock-in reporter) PMID:24194600
- Otub1: (TS28, knock-in reporter) PMID:24194600; (TS28, western) PMID:34793600
- Lrrc8a: (TS28, knock-in reporter) PMID:24194600
- Calhm2: (TS28, knock-in reporter) PMID:24194600
- Aldh1a2: (TS17, RNA in situ) PMID:9106168; (TS22, RNA in situ) PMID:9106168; 1 more
- Dlk1: (TS28, northern) PMID:19194500; (TS22, RNA in situ) PMID:14681479
- Stimate: (TS28, RT-PCR) PMID:27399837
- Sfrp1: (TS21, RT-PCR) PMID:15809042; (TS22, RNA in situ) PMID:14681479
- Limch1: (TS28, knock-in reporter) PMID:24194600
- Prdm16: (TS20, RNA in situ) PMID:19853285
- Sik1: (TS28, northern) PMID:7893599; (TS28, knock-in reporter) PMID:24194600; 2 more
- Cep126: (TS28, knock-in reporter) PMID:24194600
- Fbxl20 (F-box and leucine-rich repeat protein 20): (TS28, knock-in reporter) PMID:24194600
- Pcdha7: (TS23, RNA in situ) PMID:21267068
- Syne3: (TS28, knock-in reporter) PMID:24194600
- Ano1: (TS22, RNA in situ) PMID:14681479; (TS23, RNA in situ) PMID:21267068
- Acat2: (TS22, RNA in situ) PMID:14681479; (TS23, RNA in situ) PMID:21267068
- Flrt2: (TS17, RNA in situ) PMID:16872596
- Mcm3ap: (TS28, RT-PCR) PMID:12466854
- Ifngr1: (TS23, RNA in situ) PMID:21267068
- Gprc5b: (TS28, RT-PCR) PMID:15677768
- Cdk5rap3: (TS28, RT-PCR) PMID:30635284; (TS28, western) PMID:30635284
- Smad3: (TS28, RT-PCR) PMID:28077597
- Acsl3: (TS22, RNA in situ) PMID:14681479
- Notum (notum palmitoleoyl-protein carboxylesterase): (TS23, RNA in situ) PMID:21267068
- Tff3: (TS28, RT-PCR) PMID:12466854
- Tbk1 (TANK-binding kinase 1): (TS22, RNA in situ) PMID:14681479
- Bub1: (TS22, RNA in situ) PMID:14681479
- Fh1: (TS22, RNA in situ) PMID:17626619; (TS22, RNA in situ) PMID:14681479
- Ak2: (TS28, RT-PCR) PMID:24587121; (TS22, RNA in situ) PMID:14681479; 1 more
- Islr2: (TS22, RNA in situ) PMID:14681479
- Clca3a1: (TS28, RT-PCR) PMID:11483609
- Fat1: (TS28, RT-PCR) PMID:16059920
- Zeb2: (TS22, RNA in situ) PMID:14681479; (TS23, RNA in situ) PMID:21267068
- Smarca1: (TS23, RNA in situ) PMID:21267068
- Ncoa4 (nuclear receptor coactivator 4): (TS17, western) PMID:40468068
- Msln: (TS23, RNA in situ) PMID:21267068
- Vav3: (TS23, RNA in situ) PMID:21267068
- Egln3: (TS28, knock-in reporter) PMID:24194600
- Retnlb: (TS28, northern) PMID:11209052
- Cnot2: (TS28, western) PMID:21741365
- Slc25a13: (TS23, RNA in situ) PMID:21267068
- Pdgfra: (TS28, knock-in reporter) PMID:12748302; (TS27, RT-PCR) PMID:30654933; 2 more
- Mgst3: (TS23, RNA in situ) PMID:21267068; (TS22, RNA in situ) PMID:14681479
- Nampt: (TS28, knock-in reporter) PMID:24194600
- Krt15: (TS23, RNA in situ) PMID:21267068
- Glrx: (TS22, RNA in situ) PMID:14681479
- Dram2: (TS28, knock-in reporter) PMID:24194600
- Pomt2: (TS28, northern) PMID:15383666
- Vwa8: (TS28, RT-PCR) PMID:29660410
- Mecom: (TS22, RNA in situ) PMID:14681479; (TS28, northern) PMID:1893871
- Tspan11: (TS28, knock-in reporter) PMID:24194600
- Pde2a: (TS22, RNA in situ) PMID:14681479
- Casz1: (TS28, knock-in reporter) PMID:24194600
- Sars1: (TS28, knock-in reporter) PMID:24194600
- Dmrt2 (doublesex and mab-3 related transcription factor 2): (TS22, RT-PCR) PMID:12609607; (TS27, RT-PCR) PMID:33707608
- Mkln1: (TS20, RNA in situ) PMID:17049906; (TS22, RNA in situ) PMID:17049906
- Cmtm4: (TS23, RNA in situ) PMID:21267068
- Glis3: (TS28, northern) PMID:14500813
- Noa1: (TS28, northern) PMID:16380119
- B4gat1: (TS28, knock-in reporter) PMID:24194600
- Acta2: (TS26, western) PMID:29932067; (TS21, immunohistochemistry) PMID:18028902; 5 more
- Arf6: (TS26, western) PMID:21069828; (TS28, western) PMID:21069828; 2 more
- 4930555G01Rik: (TS23, RNA in situ) PMID:21267068
- Mt2 (metallothionein 2): (TS23, RNA in situ) PMID:21267068
- Insig1: (TS23, RNA in situ) PMID:21267068
- Agpat2: (TS22, RNA in situ) PMID:14681479
- Tnpo2: (TS28, knock-in reporter) PMID:24194600
- Rasd1: (TS28, knock-in reporter) PMID:24194600
- Ube2e2: (TS28, knock-in reporter) PMID:24194600
- Hmg20b: (TS28, northern) PMID:10486208
- Afm: (TS23, RNA in situ) PMID:21267068
- Gas1: (TS22, RNA in situ) PMID:14681479
- Cdo1: (TS22, RNA in situ) PMID:14681479
- Mrpl47: (TS28, knock-in reporter) PMID:24194600
- Nherf1: (TS23, RNA in situ) PMID:21267068
- Arhgef15: (TS28, knock-in reporter) PMID:24194600
- Dkk4: (TS22, RNA in situ) PMID:14681479
- Cradd: (TS20, knock-in reporter) PMID:15865046; (TS19, knock-in reporter) PMID:15865046; 1 more
- Nkx2-1: (TS22, RNA in situ) PMID:14681479
- Stk26: (TS22, RNA in situ) PMID:14681479
- Or2y7 (olfactory receptor family 2 subfamily Y member 7): (TS23, RNA in situ) PMID:21267068
- Rrbp1: (TS28, northern) PMID:11167022
- Ahcyl1 (S-adenosylhomocysteine hydrolase-like 1): (TS22, RNA in situ) PMID:14681479
- Aff4: (TS22, RNA in situ) PMID:14681479
- Cnga3: (TS28, knock-in reporter) PMID:24194600
- Phgdh: (TS22, RNA in situ) PMID:14681479
- Mgll: (TS23, RNA in situ) PMID:21267068; (TS22, RNA in situ) PMID:14681479
- Nsf: (TS28, knock-in reporter) PMID:24194600
- Meox1: (TS28, RT-PCR) PMID:28077597
- Csf1r: (TS28, RT-PCR) PMID:20504948
- Gask1b: (TS17, RNA in situ) PMID:18956345
- Lrrc3: (TS22, RNA in situ) PMID:14681479; (TS28, RT-PCR) PMID:12466854
- Fdps: (TS23, RNA in situ) PMID:21267068; (TS22, RNA in situ) PMID:14681479
- Prkd3: (TS20, immunohistochemistry) PMID:18439271; (TS21, immunohistochemistry) PMID:18439271
- Esrp2: (TS23, RNA in situ) PMID:21267068
- Tk1: (TS22, RNA in situ) PMID:14681479
- Lig1: (TS22, RNA in situ) PMID:14681479
- Sorbs2 (sorbin and SH3 domain containing 2): (TS28, knock-in reporter) PMID:24194600
- Bach1: (TS22, RNA in situ) PMID:14681479; (TS28, knock-in reporter) PMID:24194600
- Axl: (TS28, RT-PCR)
- Abca17: (TS28, knock-in reporter) PMID:24194600
- Exosc8: (TS28, knock-in reporter) PMID:24194600
- Gsta4: (TS22, RNA in situ) PMID:14681479; (TS23, RNA in situ) PMID:21267068
- Slc2a2: (TS28, knock-in reporter) PMID:24194600
- Ndrg4: (TS28, knock-in reporter) PMID:24194600
- Agtr2: (TS26, RT-PCR) PMID:15331365; (TS22, RT-PCR) PMID:24288149
- Edn2: (TS28, knock-in reporter) PMID:24194600; (TS28, RT-PCR) PMID:10194519
- Pura: (TS22, RNA in situ) PMID:14681479
- Setd5: (TS22, RNA in situ) PMID:14681479
- Adamts1: (TS22, RNA in situ) PMID:14681479
- Il20rb: (TS28, knock-in reporter) PMID:24194600
- Zfpm1: (TS22, RNA in situ) PMID:14681479
- Ptger2 (prostaglandin E receptor 2 (subtype EP2)): (TS28, knock-in reporter) PMID:24194600
- Otop1: (TS28, RT-PCR) PMID:12651873
- Atp2b3: (TS22, RNA in situ) PMID:14681479
- Hoxb4: (TS20, RNA in situ) PMID:2576400; (TS17, RNA in situ) PMID:2576400
- Cryzl1: (TS28, RT-PCR) PMID:12466854; (TS22, RNA in situ) PMID:14681479
- Dok2: (TS28, western) PMID:10428862
- Lamtor1 (late endosomal/lysosomal adaptor, MAPK and MTOR activator 1): (TS28, knock-in reporter) PMID:24194600; (TS28, northern) PMID:19177150
- Pakap: (TS23, RNA in situ) PMID:21267068
- Snap91: (TS23, RNA in situ) PMID:21267068
- Prdx1: (TS22, RNA in situ) PMID:14681479
- Slc25a28: (TS28, northern) PMID:16511496
- Ugt2b34: (TS22, RNA in situ) PMID:14681479; (TS23, RNA in situ) PMID:21267068
- Rbm4b: (TS28, knock-in reporter) PMID:24194600
- Kti12: (TS28, knock-in reporter) PMID:24194600
- Btf3l4: (TS22, RNA in situ) PMID:14681479
- Klf13: (TS28, northern) PMID:10642511; (TS22, RNA in situ) PMID:14681479
- Acot1 (acyl-CoA thioesterase 1): (TS23, RNA in situ) PMID:21267068; (TS22, RNA in situ) PMID:14681479
- Ca10: (TS22, RNA in situ) PMID:14681479
- Mucl3: (TS23, RNA in situ) PMID:21267068
- Ip6k2: (TS22, RNA in situ) PMID:14681479
- Alcam: (TS23, RNA in situ) PMID:21267068
- L3mbtl2: (TS28, northern) PMID:22770845
- Sez6l2: (TS23, RNA in situ) PMID:21267068
- Cyp26a1: (TS22, RNA in situ) PMID:14681479; (TS20, RNA in situ) PMID:11744378
- Ugt1a10: (TS22, RNA in situ) PMID:14681479
- Tcaim: (TS28, knock-in reporter) PMID:24194600
- Dclk2: (TS22, RNA in situ) PMID:14681479
- Galnt12 (polypeptide N-acetylgalactosaminyltransferase 12): (TS22, RNA in situ) PMID:14681479; (TS23, RNA in situ) PMID:21267068
- Lpcat4: (TS22, RNA in situ) PMID:14681479
- Ctnna1: (TS22, RNA in situ) PMID:14681479
- Coq8b (coenzyme Q8B): (TS28, knock-in reporter) PMID:24194600
- Ddr2: (TS23, RNA in situ) PMID:21267068
- Cbs: (TS28, RT-PCR) PMID:12466854
- Rassf8: (TS28, knock-in reporter) PMID:24194600
- Crat (carnitine acetyltransferase): (TS22, RNA in situ) PMID:14681479
- Etv6: (TS22, RNA in situ) PMID:14681479
- P2rx4: (TS28, knock-in reporter) PMID:24194600
- Osbpl5 (oxysterol binding protein-like 5): (TS28, RT-PCR) PMID:27399837
- Gpi1: (TS22, RNA in situ) PMID:14681479; (TS22, RNA in situ) PMID:17626619
- Adarb2: (TS22, RNA in situ) PMID:14681479
- Fbxo6: (TS28, northern) PMID:12939278
- Foxp2: (TS23, RNA in situ) PMID:21267068
- Mthfd1 (methylenetetrahydrofolate dehydrogenase (NADP+ dependent), methenyltetrahydrofolate cyclohydrolase, formyltetrahydrofolate synthase): (TS22, RNA in situ) PMID:14681479
- Ric8a: (TS28, knock-in reporter) PMID:24194600
- Tmem176b: (TS22, RNA in situ) PMID:14681479
- Ptpn3: (TS23, RNA in situ) PMID:21267068
- Apbb2: (TS28, knock-in reporter) PMID:24194600
- D16Ertd472e: (TS28, RT-PCR) PMID:12466854; (TS22, RNA in situ) PMID:14681479
- Oip5os1: (TS28, RT-PCR) PMID:29887379
- Chd2: (TS22, RNA in situ) PMID:14681479
- Mgat3: (TS22, RNA in situ) PMID:14681479
- Firre: (TS23, RNA in situ) PMID:21267068
- Riiad1: (TS28, knock-in reporter) PMID:24194600
- Ncoa1: (TS28, knock-in reporter) PMID:24194600
- Creb1: (TS26, western) PMID:12015964
- Arhgef11: (TS28, knock-in reporter) PMID:24194600
- Ddx39a: (TS28, knock-in reporter) PMID:24194600
- Iqgap1 (IQ motif containing GTPase activating protein 1): (TS28, northern) PMID:15457341
- Nmt1: (TS28, northern) PMID:15753093
- Ahcy: (TS22, RNA in situ) PMID:14681479
- Col14a1 (collagen, type XIV, alpha 1): (TS23, RNA in situ) PMID:21267068
- Ascl2: (TS22, RNA in situ) PMID:14681479
- Atp5mc3: (TS22, RNA in situ) PMID:14681479
- Cdh2 (cadherin 2): (TS23, RNA in situ) PMID:21267068; (TS22, RNA in situ) PMID:14681479
- Sohlh2: (TS28, RT-PCR) PMID:22805237; (TS28, RT-PCR) PMID:19014927
- Mtcl3 (MTCL family member 3): (TS22, RNA in situ) PMID:14681479
- Cox4i2: (TS22, RNA in situ) PMID:14681479
- Bmp3: (TS23, RNA in situ) PMID:21267068
- Ap2b1 (adaptor-related protein complex 2, beta 1 subunit): (TS22, RNA in situ) PMID:14681479
- Liph: (TS23, RNA in situ) PMID:21267068
- Rrm2b: (TS22, RNA in situ) PMID:14681479
- Gsn: (TS28, western) PMID:9819354; (TS22, RT-PCR) PMID:16894625; 3 more
- Mov10: (TS23, RNA in situ) PMID:21267068
- Mrpl51: (TS28, knock-in reporter) PMID:24194600
- Trp63: (TS23, RNA in situ) PMID:21267068; (TS28, RT-PCR) PMID:18256694
- Pdx1: (TS20, knock-in reporter) PMID:26440894; (TS20, knock-in reporter) PMID:16794995; 7 more
- Nrk: (TS22, RNA in situ) PMID:14681479
- Ahcyl2: (TS22, RNA in situ) PMID:14681479; (TS23, RNA in situ) PMID:21267068
- Fbxl19: (TS23, RT-PCR) PMID:16971476; (TS25, RT-PCR) PMID:16971476; 2 more
- Id2 (inhibitor of DNA binding 2): (TS17, RNA in situ) PMID:8922523; (TS19, RNA in situ) PMID:8922523
- Ubxn2a: (TS28, knock-in reporter) PMID:24194600
- Plpp2: (TS23, RNA in situ) PMID:21267068; (TS22, RNA in situ) PMID:14681479
- Adam23: (TS28, knock-in reporter) PMID:24194600
- Hook2: (TS23, RNA in situ) PMID:21267068
- Phpt1: (TS28, knock-in reporter) PMID:24194600; (TS22, immunohistochemistry) PMID:19396692; 1 more
- Slc3a2: (TS28, northern) PMID:21711689
- Scaf4: (TS22, RNA in situ) PMID:14681479; (TS28, RT-PCR) PMID:12466854
- Supt20: (TS23, RNA in situ) PMID:21267068
- Calu: (TS28, western) PMID:22178608; (TS27, western) PMID:22178608; 1 more
- Spry2: (TS20, RNA in situ) PMID:11960706
- Mmrn1: (TS28, RT-PCR) PMID:14996434
- Pde6d: (TS22, RNA in situ) PMID:14681479
- Usp38: (TS28, knock-in reporter) PMID:24194600
- R3hdm1 (R3H domain containing 1): (TS28, knock-in reporter) PMID:24194600
- Ptch1: (TS20, knock-in reporter) PMID:12917290; (TS28, RT-PCR) PMID:9858693; 2 more
- Jph1: (TS28, northern) PMID:10949023
- Rprd1b: (TS28, western) PMID:22264791; (TS28, immunohistochemistry) PMID:22264791
- Osr2: (TS28, RT-PCR) PMID:23872338
- Itpa: (TS22, RNA in situ) PMID:14681479
- Smpd2: (TS22, RNA in situ) PMID:14681479
- Pctp: (TS28, RNase protection) PMID:8645232
- Sgms1: (TS22, RNA in situ) PMID:14681479
- Hip1r: (TS23, RNA in situ) PMID:21267068
- Slc9a4: (TS28, knock-in reporter) PMID:24194600
- Cldn4: (TS23, RNA in situ) PMID:21267068; (TS23, RT-PCR) PMID:22275141
- Ca3: (TS22, RNA in situ) PMID:14681479
- Arg1: (TS23, RNA in situ) PMID:21267068; (TS22, RNA in situ) PMID:14681479
- Rbmx: (TS28, knock-in reporter) PMID:24194600
- Sfn: (TS22, RNA in situ) PMID:14681479
- Trpm2: (TS28, RT-PCR) PMID:12466854; (TS22, RNA in situ) PMID:14681479
- Tac1 (tachykinin 1): (TS22, RNA in situ) PMID:17953485; (TS22, RNA in situ) PMID:14681479
- Nkd1: (TS28, northern) PMID:15546883
- Erbb3: (TS23, RNA in situ) PMID:21267068
- R3hcc1l: (TS28, knock-in reporter) PMID:24194600
- Entpd1: (TS28, knock-in reporter) PMID:24194600
- Cmtm8: (TS23, RNA in situ) PMID:21267068
- Axin2: (TS28, knock-in reporter) PMID:24194600; (TS24, RNA in situ) PMID:19877272; 1 more
- Cldn25 (claudin 25): (TS26, RT-PCR) PMID:26729464; (TS28, RT-PCR) PMID:26729464
- Gsdma: (TS28, RT-PCR) PMID:17350798; (TS25, RT-PCR) PMID:17350798; 3 more
- Erf: (TS28, knock-in reporter) PMID:24194600
- Adss2: (TS22, RNA in situ) PMID:14681479
- Morn4: (TS23, RNA in situ) PMID:21267068
- Bglap3: (TS28, RT-PCR) PMID:31202927
- Srsf1: (TS28, immunohistochemistry) PMID:22718948
- Hspg2: (TS28, immunohistochemistry) PMID:9337134; (TS25, RNA in situ) PMID:9337134
- Caskin2: (TS28, knock-in reporter) PMID:24194600
- Amd1: (TS23, RNA in situ) PMID:21267068; (TS22, RNA in situ) PMID:14681479
- Pcgf6: (TS28, western) PMID:12167161
- Ccrl2 (C-C motif chemokine receptor-like 2): (TS28, RT-PCR)
- Nr2f6: (TS22, RNA in situ) PMID:14681479
- Trpm5: (TS28, RT-PCR) PMID:24367558; (TS28, RT-PCR)
- Ptgds: (TS22, RNA in situ) PMID:14681479
- Slc5a5: (TS23, RNA in situ) PMID:21267068
- Map2k4: (TS22, RNA in situ) PMID:14681479
- Ccr6: (TS28, RT-PCR)
- Pde9a: (TS22, RNA in situ) PMID:14681479; (TS23, RNA in situ) PMID:21267068; 1 more
- Rbms1: (TS28, knock-in reporter) PMID:24194600
- Bhlha15: (TS21, RT-PCR) PMID:16971476; (TS23, RT-PCR) PMID:16971476; 2 more
- Qdpr: (TS22, RNA in situ) PMID:14681479
- Acaa2: (TS22, RNA in situ) PMID:14681479
- Sbf2: (TS28, northern) PMID:16750429
- Parvb: (TS22, RNA in situ) PMID:14681479
- Serpinf1: (TS17, immunohistochemistry) PMID:31028961
- Vti1a: (TS28, knock-in reporter) PMID:24194600
- Pax6 (paired box 6): (TS22, RNA in situ) PMID:17953485; (TS28, RT-PCR) PMID:28077597
- Bbs4: (TS28, knock-in reporter) PMID:24194600
- Blm: (TS28, northern) PMID:9808625
- Pcyt2: (TS22, RNA in situ) PMID:14681479
- Mpzl2: (TS28, knock-in reporter) PMID:24194600
- H3c2: (TS28, RT-PCR) PMID:26159997
- Cnppd1: (TS28, knock-in reporter) PMID:24194600
- Casp6: (TS23, RNA in situ) PMID:21267068
- Arhgef12: (TS28, knock-in reporter) PMID:24194600
- Map2k1: (TS22, RNA in situ) PMID:14681479
- Klhdc2: (TS28, knock-in reporter) PMID:24194600
- Pde4d: (TS22, RNA in situ) PMID:14681479
- Scd2: (TS22, RNA in situ) PMID:14681479
- Fars2: (TS22, RNA in situ) PMID:14681479
- Slc4a8: (TS22, RNA in situ) PMID:14681479
- Syncrip: (TS22, RNA in situ) PMID:14681479
- S1pr1: (TS28, northern) PMID:9931453
- Prxl2a: (TS23, RNA in situ) PMID:21267068
- Fgf14: (TS22, RNA in situ) PMID:14681479; (TS22, RNA in situ) PMID:17953485
- Scgb3a1: (TS28, northern) PMID:12175512
- Pak4: (TS22, RNA in situ) PMID:14681479
- H4c3 (H4 clustered histone 3): (TS28, RT-PCR) PMID:21605641; (TS27, RT-PCR) PMID:21605641
- Jazf1: (TS28, knock-in reporter) PMID:24194600
- Ndrg1: (TS17, RNA in situ) PMID:10581191; (TS28, RT-PCR) PMID:25664690
- Dusp14: (TS22, RNA in situ) PMID:14681479
- Epb41l1: (TS23, RNA in situ) PMID:21267068; (TS28, knock-in reporter) PMID:24194600
- Tmem248: (TS28, knock-in reporter) PMID:24194600
- Ifnlr1: (TS23, RNA in situ) PMID:21267068
- Parp12: (TS28, knock-in reporter) PMID:24194600
- Pank1: (TS22, RNA in situ) PMID:14681479
- Cdh4: (TS28, knock-in reporter) PMID:24194600
- Scin: (TS28, western) PMID:9819354; (TS25, western) PMID:9819354; 1 more
- Cldn14: (TS23, RT-PCR) PMID:22275141
- Gart (phosphoribosylglycinamide formyltransferase): (TS22, RNA in situ) PMID:14681479; (TS28, RT-PCR) PMID:12466854
- Rin3: (TS28, knock-in reporter) PMID:24194600
- Ctsc: (TS28, RT-PCR)
- Parpbp: (TS28, knock-in reporter) PMID:24194600
- Pgc: (TS28, western) PMID:34391772; (TS28, RT-PCR) PMID:34391772
- Pfkl (phosphofructokinase, liver, B-type): (TS22, RNA in situ) PMID:14681479; (TS22, RNA in situ) PMID:17626619; 2 more
- Mfsd8: (TS28, knock-in reporter) PMID:24194600
- Got1: (TS22, RNA in situ) PMID:14681479
- Kif5a: (TS22, RNA in situ) PMID:14681479
- Ndufa2: (TS22, RNA in situ) PMID:14681479
- Dpm1: (TS22, RNA in situ) PMID:14681479
- Foxs1: (TS24, RT-PCR) PMID:18288644
- Atp5f1c: (TS22, RNA in situ) PMID:14681479
- Gsdma3: (TS28, northern) PMID:17350798
- Col4a5: (TS23, RNA in situ) PMID:21267068; (TS28, knock-in reporter) PMID:24194600
- Lipn: (TS28, knock-in reporter) PMID:24194600
- Sipa1l1: (TS28, knock-in reporter) PMID:24194600
- Pitx1: (TS23, RNA in situ) PMID:9226452; (TS23, RNA in situ) PMID:21267068; 2 more
- Emg1: (TS28, knock-in reporter) PMID:24194600
- Gtpbp10: (TS28, knock-in reporter) PMID:24194600
- Mgst1: (TS22, RNA in situ) PMID:14681479; (TS23, RNA in situ) PMID:21267068
- Nbl1: (TS23, RNA in situ) PMID:21267068; (TS28, RNase protection) PMID:9831647
- Gphr: (TS23, RNA in situ) PMID:21267068
- Pfn1: (TS28, western) PMID:17049405
- Dsp: (TS23, RNA in situ) PMID:21267068
- Paral1: (TS23, RNA in situ) PMID:21267068
- Adipor2: (TS28, RT-PCR); (TS28, knock-in reporter) PMID:24194600
- Bex6 (brain expressed family member 6): (TS28, knock-in reporter) PMID:24194600
- Suv39h2: (TS28, northern) PMID:11094092
- Per2: (TS23, RNA in situ) PMID:21267068; (TS22, RNA in situ) PMID:14681479
- Anxa8: (TS23, RNA in situ) PMID:21267068; (TS28, northern) PMID:17082908
- Adamts15: (TS28, knock-in reporter) PMID:24194600
- Donson: (TS28, RT-PCR) PMID:12466854
- Rnf186: (TS28, knock-in reporter) PMID:24194600
- Coxfa4: (TS22, RNA in situ) PMID:14681479; (TS23, RNA in situ) PMID:21267068
- Igfbp7: (TS28, knock-in reporter) PMID:24194600
- Hdc (histidine decarboxylase): (TS22, RNA in situ) PMID:14681479; (TS28, RT-PCR) PMID:10821762
- Eppk1: (TS23, RNA in situ) PMID:21267068
- Impa2: (TS28, western) PMID:23205734
- Ghrl: (TS28, immunohistochemistry) PMID:21220053; (TS26, northern) PMID:12039068; 2 more
- Prune2: (TS23, RNA in situ) PMID:21267068
- Dmbx1: (TS28, northern) PMID:12111214; (TS28, northern) PMID:11744391
- Dstyk: (TS28, northern) PMID:17123648
- Irx2: (TS22, RNA in situ) PMID:14681479
- Dhcr24: (TS23, RNA in situ) PMID:21267068; (TS22, RNA in situ) PMID:14681479
- Pgam1: (TS22, RNA in situ) PMID:14681479; (TS22, RNA in situ) PMID:17626619
- Meis3 (Meis homeobox 3): (TS28, knock-in reporter) PMID:24194600
- Wt1: (TS22, RNA in situ) PMID:14681479
- Gpr19: (TS28, RT-PCR)
- Fndc3b: (TS28, knock-in reporter) PMID:24194600
- Sod1: (TS24, immunohistochemistry) PMID:18716442; (TS26, northern) PMID:8165054; 10 more
- Dbr1: (TS28, knock-in reporter) PMID:24194600; (TS23, RNA in situ) PMID:21267068
- Bdh1: (TS22, RNA in situ) PMID:14681479
- Sfxn1: (TS28, knock-in reporter) PMID:24194600
- Lpin3: (TS28, knock-in reporter) PMID:24194600
- S1pr2: (TS28, northern) PMID:9931453
- Kcnj6: (TS22, RNA in situ) PMID:14681479; (TS22, RNA in situ) PMID:17953485
- Reln: (TS22, RNA in situ) PMID:14681479
- Pigq: (TS28, knock-in reporter) PMID:24194600; (TS22, RNA in situ) PMID:14681479
- Pcdh17: (TS22, RNA in situ) PMID:14681479
- Foxo6: (TS28, RT-PCR) PMID:28077597
- Tgfbr2: (TS28, RT-PCR) PMID:7957954; (TS22, RNA in situ) PMID:8541216; 1 more
- Osbpl3: (TS23, RNA in situ) PMID:21267068
- Pdgfa: (TS23, RNA in situ) PMID:21267068; (TS25, knock-in reporter) PMID:25166724; 2 more
- Pptc7: (TS28, knock-in reporter) PMID:24194600
- Gpr173: (TS23, RNA in situ) PMID:21267068
- Ccnb1: (TS28, knock-in reporter) PMID:24194600
- Eif3e: (TS28, western) PMID:30087825; (TS28, RT-PCR) PMID:30087825
- Cda: (TS22, RNA in situ) PMID:14681479
- 3425401B19Rik: (TS28, RT-PCR) PMID:38950288
- Sdk2 (sidekick cell adhesion molecule 2): (TS25, northern) PMID:15213259
- Arnt2: (TS23, RNA in situ) PMID:12502753; (TS27, RNA in situ) PMID:12502753; 3 more
- Ace: (TS28, knock-in reporter) PMID:24194600
- Arap1: (TS28, knock-in reporter) PMID:24194600
- Arx: (TS22, RNA in situ) PMID:17953485; (TS22, RNA in situ) PMID:14681479
- Dicer1: (TS22, RNA in situ) PMID:14681479; (TS28, knock-in reporter) PMID:24194600
- Galk1: (TS22, RNA in situ) PMID:14681479
- Adamdec1: (TS23, RNA in situ) PMID:21267068
- Slc35e3: (TS23, RNA in situ) PMID:21267068
- Shisa3: (TS23, RNA in situ) PMID:21267068
- Tmtc2: (TS23, RNA in situ) PMID:21267068
- Fgfrl1: (TS25, RNA in situ) PMID:12813049; (TS23, RNA in situ) PMID:21267068
- Entpd5: (TS28, northern) PMID:10506756; (TS28, western) PMID:10506756
- Nr1i3: (TS28, RT-PCR) PMID:16971476; (TS25, RT-PCR) PMID:16971476
- Bpifb1: (TS23, RNA in situ) PMID:21267068; (TS28, knock-in reporter) PMID:24194600; 1 more
- Stx2: (TS28, knock-in reporter) PMID:24194600
- Zfp60: (TS28, knock-in reporter) PMID:24194600
- Top2a: (TS22, RNA in situ) PMID:14681479
- Fzd2: (TS26, northern) PMID:10903145; (TS28, northern) PMID:10903145; 3 more
- Gng13: (TS28, RT-PCR) PMID:24367558
- Sugt1: (TS28, knock-in reporter) PMID:24194600
- Nipal3: (TS23, RNA in situ) PMID:21267068
- Pde4b: (TS22, RNA in situ) PMID:14681479
- 2210408I21Rik: (TS28, knock-in reporter) PMID:24194600
- Zfp689: (TS28, knock-in reporter) PMID:24194600
- Atoh1 (atonal bHLH transcription factor 1): (TS21, RT-PCR) PMID:16971476; (TS25, RT-PCR) PMID:16971476; 2 more
- Yod1: (TS28, knock-in reporter) PMID:24194600
- BC002059: (TS23, RNA in situ) PMID:21267068
- Itih5: (TS23, RNA in situ) PMID:21267068
- Pdgfrb (platelet derived growth factor receptor, beta polypeptide): (TS28, knock-in reporter) PMID:24194600
- Id1: (TS19, RNA in situ) PMID:8922523; (TS22, RNA in situ) PMID:8922523; 1 more
- Slc2a4: (TS22, RNA in situ) PMID:14681479
- Dstn: (TS28, western) PMID:15649475; (TS23, RNA in situ) PMID:21267068
- Emp2: (TS23, RNA in situ) PMID:21267068
- Lpar4: (TS23, RNA in situ) PMID:21267068
- Npnt: (TS23, RNA in situ) PMID:21267068; (TS21, immunohistochemistry) PMID:11470831
- Aurkb (aurora kinase B): (TS22, RNA in situ) PMID:14681479
- Hmga1b: (TS23, RNA in situ) PMID:21267068
- Zfp62: (TS25, RT-PCR) PMID:16971476; (TS28, RT-PCR) PMID:16971476; 1 more
- Mdk: (TS22, immunohistochemistry) PMID:7867507; (TS19, RNA in situ) PMID:1689730; 2 more
- 2610042L04Rik: (TS23, RNA in situ) PMID:21267068
- Retreg3: (TS28, northern) PMID:19838196
- Dlx5: (TS22, RNA in situ) PMID:14681479
- Ska2 (spindle and kinetochore associated complex subunit 2): (TS28, knock-in reporter) PMID:24194600
- Mib1: (TS28, northern) PMID:16061358
- Vars1: (TS22, RNA in situ) PMID:14681479
- Rrp1: (TS28, RT-PCR) PMID:12466854
- Degs1: (TS22, RNA in situ) PMID:14681479
- Col4a3: (TS28, knock-in reporter) PMID:24194600
- Ripk4: (TS28, RT-PCR) PMID:12466854; (TS23, RNA in situ) PMID:21267068
- Hmgn1: (TS22, RNA in situ) PMID:14681479; (TS28, RT-PCR) PMID:12466854
- Man1a: (TS28, northern) PMID:17121831
- B3gat2: (TS22, RNA in situ) PMID:14681479
- Hoxc4: (TS18, RT-PCR) PMID:16971476; (TS25, RT-PCR) PMID:16971476; 2 more
- Cyp2s1: (TS23, RNA in situ) PMID:21267068
- Twsg1: (TS28, RT-PCR)
- Hint1: (TS28, RNA in situ) PMID:12748294
- Cldn20: (TS23, RT-PCR) PMID:22275141
- Tnip1: (TS28, knock-in reporter) PMID:24194600
- Tmed10: (TS28, knock-in reporter) PMID:24194600
- Lrp6: (TS22, RNA in situ) PMID:14681479
- Ntrk3: (TS22, RNA in situ) PMID:14681479
- Adsl: (TS22, RNA in situ) PMID:14681479
- Tff2: (TS22, RNA in situ) PMID:14681479; (TS28, RT-PCR) PMID:12466854
- Glp1r: (TS25, RT-PCR) PMID:12702762; (TS28, knock-in reporter) PMID:24194600
- Smc4: (TS22, RNA in situ) PMID:14681479
- B3gnt3: (TS28, RT-PCR)
- Synm: (TS25, immunohistochemistry) PMID:15265691; (TS27, immunohistochemistry) PMID:15265691; 3 more
- Rps5: (TS28, RT-PCR) PMID:12466854
- Iars2: (TS22, RNA in situ) PMID:14681479
- Cyp2j9: (TS23, RNA in situ) PMID:21267068
- Rbpms2 (RNA binding protein with multiple splicing 2): (TS28, RT-PCR) PMID:40602408
- Dsc3: (TS28, knock-in reporter) PMID:24194600
- Rdh10 (retinol dehydrogenase 10 (all-trans)): (TS23, RNA in situ) PMID:21267068
- Acvr1c: (TS28, knock-in reporter) PMID:24194600
- Ckm: (TS22, RNA in situ) PMID:14681479; (TS23, RNA in situ) PMID:21267068
- Gclc: (TS22, RNA in situ) PMID:14681479; (TS23, RNA in situ) PMID:21267068
- Rhbdf1: (TS28, knock-in reporter) PMID:24194600
- Map4k3: (TS22, RNA in situ) PMID:14681479
- Acsl5: (TS28, knock-in reporter) PMID:24194600; (TS22, RNA in situ) PMID:14681479; 1 more
- Itga3: (TS22, RNA in situ) PMID:14681479
- Itgb1: (TS23, RNA in situ) PMID:21267068
- Slc27a1: (TS22, RNA in situ) PMID:14681479
- Golga7: (TS28, knock-in reporter) PMID:24194600
- Slc16a7: (TS22, RNA in situ) PMID:14681479; (TS23, RNA in situ) PMID:21267068
- Naxe (NAD(P)HX epimerase): (TS28, knock-in reporter) PMID:24194600
- Galp: (TS28, knock-in reporter) PMID:24194600
- Cdh11: (TS22, RNA in situ) PMID:14681479
- Tada1: (TS28, knock-in reporter) PMID:24194600
- Bnip3l (BCL2/adenovirus E1B interacting protein 3-like): (TS22, RNA in situ) PMID:14681479
- Col6a1: (TS28, RT-PCR) PMID:12466854; (TS22, RNA in situ) PMID:14681479
- Bloc1s2: (TS28, knock-in reporter) PMID:24194600
- Camk2g: (TS24, RT-PCR) PMID:40602408; (TS22, RNA in situ) PMID:14681479
- H4c6: (TS28, RT-PCR) PMID:21605641; (TS27, RT-PCR) PMID:21605641
- Mir503: (TS22, RT-PCR) PMID:27512039; (TS26, RT-PCR) PMID:41213800
- Dpysl3: (TS23, RNA in situ) PMID:21267068; (TS22, RNA in situ) PMID:14681479
- Atp2a2: (TS28, knock-in reporter) PMID:24194600
- Nkx6-2: (TS17, knock-in reporter) PMID:16297379; (TS28, RNA in situ) PMID:16326147; 3 more
- Arhgap11a: (TS23, RNA in situ) PMID:21267068; (TS22, RNA in situ) PMID:14681479
- Foxi1: (TS22, RNA in situ) PMID:14681479
- Pds5a: (TS22, RNA in situ) PMID:14681479
- Rdh13: (TS22, RNA in situ) PMID:14681479
- Btf3: (TS22, RNA in situ) PMID:14681479
- Cryaa (crystallin, alpha A): (TS28, RT-PCR) PMID:12466854
- Gnpda2: (TS28, knock-in reporter) PMID:24194600
- Ap2m1: (TS22, RNA in situ) PMID:14681479
- Nectin4: (TS23, RNA in situ) PMID:21267068
- Tgfb2: (TS21, immunohistochemistry) PMID:1955457
- Zfp64: (TS28, RT-PCR) PMID:18430783
- Gpx4: (TS28, RT-PCR) PMID:18593884
- Cdc34: (TS28, knock-in reporter) PMID:24194600
- Rab25: (TS23, RNA in situ) PMID:21267068
- Pts: (TS28, knock-in reporter) PMID:24194600; (TS22, RNA in situ) PMID:14681479
- Cldn15 (claudin 15): (TS23, RT-PCR) PMID:22275141
- Wnk4: (TS23, RNA in situ) PMID:21267068
- Rbm47: (TS23, RNA in situ) PMID:21267068
- Adgre5 (adhesion G protein-coupled receptor E5): (TS23, RNA in situ) PMID:21267068; (TS28, RT-PCR)
- Ctso: (TS28, knock-in reporter) PMID:24194600
- Ppp1r14a: (TS23, RNA in situ) PMID:21267068
- Gsdmc: (TS28, northern) PMID:17350798
- Tpi1: (TS22, RNA in situ) PMID:14681479; (TS22, RNA in situ) PMID:17626619
- Pcsk1n (proprotein convertase subtilisin/kexin type 1 inhibitor): (TS22, RNA in situ) PMID:14681479
- Gdpd1: (TS23, RNA in situ) PMID:21267068
- Crtc2: (TS22, RNA in situ) PMID:14681479
- Hand2: (TS21, RNA in situ) PMID:37551791; (TS23, RNA in situ) PMID:21267068
- Naa25 (N(alpha)-acetyltransferase 25, NatB auxiliary subunit): (TS28, western) PMID:22101279
- Bcat2: (TS22, RNA in situ) PMID:14681479
- Hoxb5: (TS25, RT-PCR) PMID:16971476; (TS21, RT-PCR) PMID:16971476; 3 more
- Nars1: (TS22, RNA in situ) PMID:14681479
- Ihh: (TS24, northern) PMID:9079674; (TS23, RNA in situ) PMID:21267068; 1 more
